GO term: lactate metabolic process
Species: Gallus gallus
Database: Gene Ontology annotations
Description: The chemical reactions and pathways involving lactate, the anion of lactic acid.
Identifier: GO:0006089
Synonyms: 2-hydroxypropanoate metabolic process; 2-hydroxypropanoate metabolism; alpha-hydroxypropionate metabolic process; alpha-hydroxypropionate metabolism; lactate metabolism
Parent terms: is a monocarboxylic acid metabolic process
Child terms with annotated genes: pyruvate fermentation to lactate (2); lactate biosynthetic process (1); lactate catabolic process (1)
Aspect: biological process
Evidence codes: IEA electronic annotation; IMP mutant phenotype; TAS traceable author statement

Genes annotated directly (4):
- FASN (fatty acid synthase): involved in, IMP PMID:16455759
- LDHA (lactate dehydrogenase A): involved in, IEA
- LDHB (lactate dehydrogenase B): involved in, IEA
- PCK2 (phosphoenolpyruvate carboxykinase 2, mitochondrial): involved in, TAS PMID:9800330

Further genes annotated to more specific terms (2):
- LDHD (lactate dehydrogenase D)
- PARK7 (Parkinsonism associated deglycase)
